# TPCN2

Organism: Homo sapiens
Source: Harmonizome dataset Pathway Commons Protein-Protein Interactions
Set type: interacting protein
Association: protein-protein associations from low-throughput or high-throughput protein-protein interaction data
Measurement: association by data aggregation

two pore segment channel 2. This gene encodes a putative cation-selective ion channel with two repeats of a six-transmembrane-domain. The protein localizes to lysosomal membranes and enables nicotinic acid adenine dinucleotide phosphate (NAADP) -induced calcium ion release from lysosome-related stores. This ubiquitously expressed gene has elevated expression in liver and kidney. Two common nonsynonymous SNPs in this gene strongly associate with blond versus brown hair pigmentation.[provided by RefSeq, Dec 2009] (NCBI Entrez Gene Database, 219931)

Genes (102):
- GRIN2B (glutamate ionotropic receptor NMDA type subunit 2B)
- MYH6 (myosin heavy chain 6)
- CALD1 (caldesmon 1)
- PRKCD (protein kinase C delta)
- ITGB5 (integrin subunit beta 5)
- CAMK2B (calcium/calmodulin dependent protein kinase II beta)
- PRKCZ (protein kinase C zeta)
- MTOR (mechanistic target of rapamycin kinase)
- MYL9 (myosin light chain 9)
- RASGRF1 (Ras protein specific guanine nucleotide releasing factor 1)
- VCL (vinculin)
- PRKCB (protein kinase C beta)
- MYBPC1 (myosin binding protein C1)
- NFATC2 (nuclear factor of activated T cells 2)
- PPP3CA (protein phosphatase 3 catalytic subunit alpha)
- SYT1 (synaptotagmin 1)
- SORBS1 (sorbin and SH3 domain containing 1)
- PRKCA (protein kinase C alpha)
- SYT5 (synaptotagmin 5)
- MYH11 (myosin heavy chain 11)
- STX1A (syntaxin 1A)
- NEB (nebulin)
- TNNT2 (troponin T2, cardiac type)
- NRF1 (nuclear respiratory factor 1)
- RAB3A (RAB3A, member RAS oncogene family)
- RASGRP2 (RAS guanyl releasing protein 2)
- TNNI3 (troponin I3, cardiac type)
- DMD (dystrophin)
- MYL1 (myosin light chain 1)
- SLC17A7 (solute carrier family 17 member 7)
- PYGM (glycogen phosphorylase, muscle associated)
- TTN (titin)
- ITGA1 (integrin subunit alpha 1)
- TLN1 (talin 1)
- VAMP2 (vesicle associated membrane protein 2)
- ACTA2 (actin alpha 2, smooth muscle)
- MYL3 (myosin light chain 3)
- TNNC1 (troponin C1, slow skeletal and cardiac type)
- CAMK2D (calcium/calmodulin dependent protein kinase II delta)
- RASGRP1 (RAS guanyl releasing protein 1)
- CAMK2A (calcium/calmodulin dependent protein kinase II alpha)
- MYBPC3 (myosin binding protein C3)
- RASGRP4 (RAS guanyl releasing protein 4)
- TNNT3 (troponin T3, fast skeletal type)
- CAMK2G (calcium/calmodulin dependent protein kinase II gamma)
- PPFIA4 (PPFI scaffold protein A4)
- PPFIA2 (PPFI scaffold protein A2)
- PPP3CB (protein phosphatase 3 catalytic subunit beta)
- MYL6B (myosin light chain 6B)
- NFATC1 (nuclear factor of activated T cells 1)
- TPCN1 (two pore segment channel 1)
- PPFIA1 (PPFI scaffold protein A1)
- UNC13B (unc-13 homolog B)
- TSPOAP1 (TSPO associated protein 1)
- CPLX1 (complexin 1)
- MYH8 (myosin heavy chain 8)
- PPP3R1 (protein phosphatase 3 regulatory subunit B, alpha)
- MYL4 (myosin light chain 4)
- CALM1 (calmodulin 1)
- GRIN2D (glutamate ionotropic receptor NMDA type subunit 2D)
- DES (desmin)
- TNNI2 (troponin I2, fast skeletal type)
- NFATC3 (nuclear factor of activated T cells 3)
- ACTG2 (actin gamma 2, smooth muscle)
- PPFIA3 (PPFI scaffold protein A3)
- RIMS1 (regulating synaptic membrane exocytosis 1)
- MYL2 (myosin light chain 2)
- TPM4 (tropomyosin 4)
- PXN (paxillin)
- CNGA1 (cyclic nucleotide gated channel subunit alpha 1)
- HAX1 (HCLS1 associated protein X-1)
- RHO (rhodopsin)
- GRIN2C (glutamate ionotropic receptor NMDA type subunit 2C)
- ACTN3 (actinin alpha 3)
- MYH3 (myosin heavy chain 3)
- TPM2 (tropomyosin 2)
- LMOD1 (leiomodin 1)
- DLG4 (discs large MAGUK scaffold protein 4)
- TMOD1 (tropomodulin 1)
- STXBP1 (syntaxin binding protein 1)
- MYL6 (myosin light chain 6)
- PYGB (glycogen phosphorylase B)
- PLA2G4A (phospholipase A2 group IVA)
- TCAP (titin-cap)
- NEFL (neurofilament light chain)
- SORBS3 (sorbin and SH3 domain containing 3)
- TNNI1 (troponin I1, slow skeletal type)
- PYGL (glycogen phosphorylase L)
- CNGB1 (cyclic nucleotide gated channel subunit beta 1)
- TNNC2 (troponin C2, fast skeletal type)
- TNNT1 (troponin T1, slow skeletal type)
- RASGRF2 (Ras protein specific guanine nucleotide releasing factor 2)
- VIM (vimentin)
- MYL12B (myosin light chain 12B)
- AKAP9 (A-kinase anchoring protein 9)
- GRIN1 (glutamate ionotropic receptor NMDA type subunit 1)
- SNAP25 (synaptosome associated protein 25)
- MYBPC2 (myosin binding protein C2)
- ACTN2 (actinin alpha 2)
- TPM3 (tropomyosin 3)
- TPM1 (tropomyosin 1)
- GRIN2A (glutamate ionotropic receptor NMDA type subunit 2A)

Link: http://www.ncbi.nlm.nih.gov/gene/219931
